Compound: WAY-332047
Species: Homo sapiens
Database: Probes & Drugs

Targets (4):
- GAA (alpha glucosidase): biochemical pActivity 5.2
- TGR: biochemical pActivity 4.4
- RORC (RAR related orphan receptor C): biochemical pActivity 5.3
- AMPC: biochemical pActivity 6.2
